abnormal synaptic depression
Mus musculus, Mouse Genome Informatics, Mammalian Phenotype annotations of single-gene genotypes

changes in the duration of the reduction of effectiveness of synaptic connections between neurons and target after repetitive stimulation

Identifier: MP:0002915
Parent terms: is a abnormal CNS synaptic transmission
Child terms with annotated genes: abnormal long-term depression (81); increased synaptic depression (13); decreased synaptic depression (13)

Genes whose perturbation gives this phenotype (5):
- Camk4 (calcium/calmodulin-dependent protein kinase IV): Camk4<tm1Arm>/Camk4<tm1Arm> PMID:11069976
- Disc1 (disrupted in schizophrenia 1): Disc1<tm1Kozo>/Disc1<tm1Kozo> PMID:21903668
- Lrrtm3 (leucine rich repeat transmembrane neuronal 3): Lrrtm3<tm1Msa>/Lrrtm3<tm1Msa> PMID:26776509
- Mapt (microtubule-associated protein tau): Mapt<tm3.1(FUS)Neas>/Mapt<+> PMID:26842965
- Pten (phosphatase and tensin homolog): Pten<tm1.1Jaes>/Pten<tm1.1Jaes> PMID:26780512

Further genes annotated to more specific terms (101):
- Prkar1b (protein kinase, cAMP dependent regulatory, type I beta)
- Cspg5 (chondroitin sulfate proteoglycan 5)
- Pde4b (phosphodiesterase 4B, cAMP specific)
- Tor1a (torsin family 1, member A (torsin A))
- Lama2 (laminin, alpha 2)
- Dpysl5 (dihydropyrimidinase-like 5)
- Camk2b (calcium/calmodulin-dependent protein kinase II, beta)
- Raver1 (ribonucleoprotein, PTB-binding 1)
- Syn3 (synapsin III)
- Bace1 (beta-site APP cleaving enzyme 1)
- Scn4b (sodium channel, type IV, beta)
- Adcy8 (adenylate cyclase 8)
- Drd2 (dopamine receptor D2)
- Synj1 (synaptojanin 1)
- Elfn1 (leucine rich repeat and fibronectin type III, extracellular 1)
- Rbfox3 (RNA binding protein, fox-1 homolog (C. elegans) 3)
- Nrgn (neurogranin)
- Usp14 (ubiquitin specific peptidase 14)
- Cdk5r1 (cyclin dependent kinase 5, regulatory subunit 1)
- Lrrc7 (leucine rich repeat containing 7)
- Ptpn4 (protein tyrosine phosphatase, non-receptor type 4)
- Adgrb1 (adhesion G protein-coupled receptor B1)
- Rab3a (RAB3A, member RAS oncogene family)
- Slc24a2 (solute carrier family 24 (sodium/potassium/calcium exchanger), member 2)
- Efnb3 (ephrin B3)
- Wwc1 (WW, C2 and coiled-coil domain containing 1)
- Adora1 (adenosine A1 receptor)
- Syn2 (synapsin II)
- Uchl1 (ubiquitin carboxy-terminal hydrolase L1)
- Fgf22 (fibroblast growth factor 22)
- Pclo (piccolo (presynaptic cytomatrix protein))
- Gfap (glial fibrillary acidic protein)
- Myo5a (myosin VA)
- Shank2 (SH3 and multiple ankyrin repeat domains 2)
- Prkacb (protein kinase, cAMP dependent, catalytic, beta)
- Nlgn3 (neuroligin 3)
- Park7 (Parkinson disease (autosomal recessive, early onset) 7)
- Rarb (retinoic acid receptor, beta)
- C1ql1 (complement component 1, q subcomponent-like 1)
- Caly (calcyon neuron-specific vesicular protein)
- Grid2ip (glutamate receptor, ionotropic, delta 2 (Grid2) interacting protein 1)
- Gria2 (glutamate receptor, ionotropic, AMPA2 (alpha 2))
- Ralbp1 (ralA binding protein 1)
- Arhgef6 (Rac/Cdc42 guanine nucleotide exchange factor 6)
- Pcdh17 (protocadherin 17)
- Cpeb3 (cytoplasmic polyadenylation element binding protein 3)
- Nr2f1 (nuclear receptor subfamily 2, group F, member 1)
- Bsn (bassoon)
- Plat (plasminogen activator, tissue)
- Dagla (diacylglycerol lipase, alpha)
- Gprasp2 (G protein-coupled receptor associated sorting protein 2)
- Dlgap4 (DLG associated protein 4)
- Grin2b (glutamate receptor, ionotropic, NMDA2B (epsilon 2))
- Pick1 (protein interacting with C kinase 1)
- Kif17 (kinesin family member 17)
- Trpv1 (transient receptor potential cation channel, subfamily V, member 1)
- Rims1 (regulating synaptic membrane exocytosis 1)
- Pip5k1c (phosphatidylinositol-4-phosphate 5-kinase, type 1 gamma)
- Ftsj1 (FtsJ RNA 2'-O-methyltransferase 1)
- Syt1 (synaptotagmin I)
- Srcin1 (SRC kinase signaling inhibitor 1)
- Ube2a (ubiquitin-conjugating enzyme E2A)
- Nos1 (nitric oxide synthase 1, neuronal)
- Ppp1r9b (protein phosphatase 1, regulatory subunit 9B)
- Gnaq (guanine nucleotide binding protein, alpha q polypeptide)
- St8sia4 (ST8 alpha-N-acetyl-neuraminide alpha-2,8-sialyltransferase 4)
- Chrm1 (cholinergic receptor, muscarinic 1, CNS)
- Cyfip1 (cytoplasmic FMR1 interacting protein 1)
- Slc8a2 (solute carrier family 8 (sodium/calcium exchanger), member 2)
- Kif3b (kinesin family member 3B)
- Grm1 (glutamate receptor, metabotropic 1)
- Arhgef9 (CDC42 guanine nucleotide exchange factor 9)
- Pacsin1 (protein kinase C and casein kinase substrate in neurons 1)
- Grid2 (glutamate receptor, ionotropic, delta 2)
- Shank3 (SH3 and multiple ankyrin repeat domains 3)
- Pink1 (PTEN induced putative kinase 1)
- Akap5 (A kinase anchor protein 5)
- Foxp2 (forkhead box P2)
- Vgf (VGF nerve growth factor inducible)
- Gria1 (glutamate receptor, ionotropic, AMPA1 (alpha 1))
- Cd247 (CD247 antigen)
- Fmr1 (fragile X messenger ribonucleoprotein 1)
- Syn1 (synapsin I)
- Kcnma1 (potassium large conductance calcium-activated channel, subfamily M, alpha member 1)
- Cnr1 (cannabinoid receptor 1)
- Cbln1 (cerebellin 1 precursor protein)
- Nsf (N-ethylmaleimide sensitive fusion protein)
- Unc13a (unc-13 homolog A)
- Wasf1 (WASP family, member 1)
- Lepr (leptin receptor)
- Ryr3 (ryanodine receptor 3)
- Atad1 (ATPase family, AAA domain containing 1)
- Grm2 (glutamate receptor, metabotropic 2)
- Shisa9 (shisa family member 9)
- Camk2a (calcium/calmodulin-dependent protein kinase II alpha)
- Dgkg (diacylglycerol kinase, gamma)
- Stx1a (syntaxin 1A (brain))
- Plcb4 (phospholipase C, beta 4)
- Sorcs3 (sortilin-related VPS10 domain containing receptor 3)
- Spred1 (sprouty protein with EVH-1 domain 1, related sequence)
- Prex1 (phosphatidylinositol-3,4,5-trisphosphate-dependent Rac exchange factor 1)
